GO term: ER lumen protein retrieval receptor activity
Species: Canis lupus familiaris
Database: Gene Ontology annotations
Description: Binding to an endoplasmic reticulum (ER) retention sequence, a short stretch of amino acids found in a protein that acts as a signal to retain the protein within the ER.
Identifier: GO:0046923
Synonyms: endoplasmic reticulum retention sequence binding
Parent terms: is a signal sequence receptor activity
Aspect: molecular function
Evidence codes: IBA biological aspect of ancestor; IEA electronic annotation

Genes annotated directly (3):
- KDELR1 (KDEL endoplasmic reticulum protein retention receptor 1): enables, IEA; IBA
- KDELR2 (KDEL endoplasmic reticulum protein retention receptor 2): enables, IEA; IBA
- KDELR3 (KDEL endoplasmic reticulum protein retention receptor 3): enables, IEA
